TG(18:1(9Z)/18:2(9Z,12Z)/18:2(9Z,12Z))[iso3]
Homo sapiens, Harmonizome dataset HMDB Metabolites of Enzymes

Link: http://www.hmdb.ca/metabolites/HMDB05461
Set type: metabolite
Association: protein-metabolite associations by manual literature curation
Measurement: association by literature curation

Genes (30):
- APOC2 (apolipoprotein C2)
- CEL (carboxyl ester lipase)
- CES1 (carboxylesterase 1)
- CPT1A (carnitine palmitoyltransferase 1A)
- CPT1B (carnitine palmitoyltransferase 1B)
- CPT2 (carnitine palmitoyltransferase 2)
- DGAT1 (diacylglycerol O-acyltransferase 1)
- DGAT2 (diacylglycerol O-acyltransferase 2)
- GPAT3 (glycerol-3-phosphate acyltransferase 3)
- LIPA (lipase A, lysosomal acid type)
- LIPC (lipase C, hepatic type)
- LIPE (lipase E, hormone sensitive type)
- LIPF (lipase F, gastric type)
- LIPG (lipase G, endothelial type)
- LPL (lipoprotein lipase)
- MGLL (monoglyceride lipase)
- MOGAT1 (monoacylglycerol O-acyltransferase 1)
- MOGAT2 (monoacylglycerol O-acyltransferase 2)
- MOGAT3 (monoacylglycerol O-acyltransferase 3)
- MTTP (microsomal triglyceride transfer protein)
- P4HB (prolyl 4-hydroxylase subunit beta)
- PLB1 (phospholipase B1)
- PLIN4 (perilipin 4)
- PNLIP (pancreatic lipase)
- PNLIPRP1 (pancreatic lipase related protein 1)
- PNLIPRP2 (pancreatic lipase related protein 2 (gene/pseudogene))
- PNLIPRP3 (pancreatic lipase related protein 3)
- PNPLA2 (patatin like domain 2, triacylglycerol lipase)
- PNPLA3 (patatin like domain 3, 1-acylglycerol-3-phosphate O-acyltransferase)
- PNPLA4 (patatin like domain 4, phospholipase and triacylglycerol lipase)
